Phenylethanolamine N-methyltransferase (PNMT)
Therapeutic Target Database, literature-reported target

Gene: PNMT
Synonyms: PNMTase; PENT; Noradrenaline N-methyltransferase
EC number: EC 2.1.1.28
Function: Converts noradrenaline to adrenaline.

Drugs by highest clinical status
Investigative: LY134046 (inhibitor)
